GO0048477 oogenesis
Mus musculus, miEAA, miRWalk GO mature

microRNAs (10):
mmu-miR-541-5p, mmu-miR-19b-3p, mmu-miR-34b-5p, mmu-miR-9-5p, mmu-miR-15a-5p, mmu-miR-425-5p, mmu-miR-181a-5p, mmu-miR-26a-5p, mmu-let-7b-5p, mmu-miR-297a-5p
